Organism: Mus musculus
Source: miEAA, GO Annotations indirect mature

microRNAs (1):
- mmu-miR-30e-5p

microRNA set: glycine biosynthetic process from serine (GO:0019264)
